# PD084508

Organism: Homo sapiens
Source: Probes & Drugs

Targets (4):
- KDR (kinase insert domain receptor): biochemical pActivity 5.2
- KIT (KIT proto-oncogene, receptor tyrosine kinase): biochemical pActivity 6.83
- LCK (LCK proto-oncogene, Src family tyrosine kinase): biochemical pActivity 5.88
- MAPK14 (mitogen-activated protein kinase 14): biochemical pActivity 8.7
